regulation of I-kappaB kinase/NF-kappaB signaling
Homo sapiens, miEAA, miRPathDB GO Biological process mature

microRNAs (16):
- hsa-miR-21-5p
- hsa-miR-34a-5p
- hsa-miR-126-3p
- hsa-miR-146b-5p
- hsa-miR-34b-5p
- hsa-miR-146a-5p
- hsa-miR-145-5p
- hsa-miR-221-3p
- hsa-miR-22-3p
- hsa-miR-892b
- hsa-miR-155-5p
- hsa-miR-19a-3p
- hsa-miR-23b-3p
- hsa-miR-200c-3p
- hsa-miR-138-5p
- hsa-miR-133b
